Set: PMC10352603-CTM2-13-e1335-s004.xlsx-GENE DOWN-GSE100824
Species: Homo sapiens
Database: Enrichr library Rummagene signatures
Study: PMC10352603, GSE100824
Set type: gene sets mined from supplementary tables of open-access papers
Resource: https://rummagene.com/

Labelled down (486):
A1BG ABCC2 ABCC3 ABCG4 ABCG5 ACACA ACOX2 ACSM1 ACSM3 ACTA1 ACVRL1 ADAM22 ADAM8 ADAMTS4 ADAMTS9 ADGRV1 ADORA2A AFF3 AGAP2 AGRP AIF1L AIM2 AKAP5 AKNAD1 AKR1B10
AKR1B15 AKR1C1 AKR1C2 AKR1C3 AKR1C4 ALDOC ALPK3 AMT ANKRD35 APOC4 APOL1 APOL2 APOL3 APOL4 AQP1 ARHGAP4 ARHGAP9 ARHGEF6 ARL6IP1 ASAP3 ATP6V1B1 ATRX AVPR2 B3GNT4 BACH2
BAHCC1 BAIAP2L2 BFSP1 BMP4 BSN BTBD19 BTBD8 BTN2A1 BTN2A2 BTN2A3P BUB1B-PAK6 C1QL1 C1R CA11 CA9 CABLES1 CACNA1A CAGE1 CALB2 CALHM3 CAPN3 CAPZB CCDC13 CCDC146 CCDC157
CCDC74A CCDC74B CCL5 CCT6B CD52 CDH7 CDK18 CELSR2 CEP68 CFAP44 CFAP74 CFH CFHR3 CFHR4 CFP CH25H CHN2 CHRND CLDN3 CLEC2D CLEC3B CLIP3 COL24A1 COL6A1 COL9A3
CORO2A COX6B2 CSF1R CSF3 CSPG4 CTLA4 CTSW CYP1B1 CYP2S1 CYS1 CYTH4 DBP DCAF4 DCAF4L1 DCAF4L2 DDIT4 DDO DDR1 DEFB1 DENND1C DHX58 DISC1 DNAH2 DNHD1 DPYD
DRD5 EDNRA EEIG2 EFCAB5 EFNA2 EFNB3 ELF3 ELOVL6 EMB EME2 ENGASE ENPP4 EPHB4 EPS8L1 EPSTI1 ERC2 ERP27 ESPN ESRRB ESRRG ETV1 FAM117A FAM20C FAM3B FAM81A
FBXL20 FBXW10 FBXW10B FCHO1 FGD3 FGFBP1 FHAD1 FHIT FILIP1 FITM1 FLT3LG FLYWCH1 FMNL1 FRK FRMD4B FTCD FXYD3 FZD8 GALNT5 GATA4 GBP1 GBP2 GBP3 GBP5 GFRA3
GGT5 GGT6 GJB2 GJC1 GLI3 GMFG GNG13 GPA33 GPM6A GPR162 GPR17 GPR68 GPX2 GRHL3 GRIK4 GSAP GSTM1 GSTM2 GSTM3 GSTM5 GTF2IRD2 GTF2IRD2B GYS2 HCN3 HHIP
HHIPL1 HIPK4 HLA-DMA HSH2D HVCN1 HYAL1 IFI44L IFITM1 IFITM3 IFT140 IGF2BP1 IGFBP2 IGLL1 IGLL5 IL1R1 IL2RB IQCN ITGA10 ITGAX ITGB4 ITIH3 ITLN1 ITLN2 JAKMIP3 JUP
KANK3 KATNIP KCNA3 KCNG1 KCNN3 KCNN4 KIAA0408 KIAA1217 KIF6 KLF9 KLHDC9 KLK6 KLRC1 KLRC4 KRTAP4-1 KRTAP5-10 KRTAP5-2 KRTAP5-5 KRTAP5-7 KYNU L1CAM LAMC3 LCK LEFTY1 LEPR
LFNG LGALS12 LHFPL7 LHPP LIMD2 LRIG2 LRRC39 LSMEM2 LTB LY6G5C LYPD6B MBP MCM9 MED23 MEGF9 MEIS3 MEIS3P1 MEIS3P2 MEOX1 MIA MID1 MILR1 MKRN3 MLLT6 MMAB
MMP11 MMP24 MMP9 MNDA MOK MS4A18 MSLN MSMP MTCL3 MTHFD2L MTUS1 MYBPHL MYH11 MYO15B MYO1D MZB1 NAA60 NF1 NMNAT3 NPAS3 NPR1 NQO2 NRCAM NRG1 NRP1
NT5E NUMB NUPR1 OAS1 OAS2 OLFML2A OPN3 OPN4 OR1A1 OR1A2 OR1J1 OR4D6 OSBPL5 OVGP1 P2RY1 PAK6 PALM PAPLN PARVB PAX9 PCP4 PDE7B PDGFRB PDSS2 PDZD7
PECAM1 PELI2 PIGZ PIK3IP1 PKIA PKLR PLA2G2C PLAAT1 PLEKHA4 PLEKHH3 PLEKHS1 PLIN4 PML PNRC1 PON3 POU2F2 POU3F2 POU5F1 POU5F1B PPIL6 PRG2 PRICKLE2 PRKACB PRRT2 PRRT4
PRSS8 PYHIN1 QPRT RAB7B RARA RASA4 RASA4B RASSF6 RBM44 RBMS3 RCSD1 RGS17 RGS9BP RIMKLB RMI2 RNF112 RNF212 RNF213 RNF216 ROBO1 RRM2 RTP4 RUNDC3A S100A3 S100A4
S100A7 S100A7A S100A7P3 S1PR5 SAA1 SAA2 SAA4 SAMD9L SATB1 SCARA3 SCIN SCN5A SEC14L3 SEMA3G SERPINA1 SERPINC1 SETBP1 SETD6 SH2B2 SHISA2 SHISAL2A SIRPB1 SIRPG SIX3 SLAMF1
SLAMF8 SLC18B1 SLC1A3 SLC24A2 SLC26A1 SLC26A4 SLC34A1 SLC4A9 SLC6A13 SLC6A6 SLITRK6 SMAD6 SMPX SNN SOBP SOD3 SORBS2 SOST SPRY1 SPTLC3 SRRM3 SSR1 SSTR2 ST8SIA4 STAC
STC2 STEAP2 STOX1 STRN SULT1A1 SULT1A2 SULT1A3 SULT1A4 SULT1C2 SUSD3 SYT17 TAPBPL TAS1R3 TCF7 TEC TENT5A TENT5C TERF1 TFAP2A TFDP1 TFDP3 TFF3 TGFBR3 THPO TMC8
TMEM200C TMEM229B TMEM44 TMEM98 TMTC1 TNFRSF11B TNFRSF9 TNNC1 TOGARAM2 TOP2A TRANK1 TRHR TRIB2 TRIM63 TRIM7 TRPV1 TSPAN32 UBA7 UBE2L6 UNC5A VASH2 VEGFD VIPR1 VPS37D WDR31
WDR38 WNT5A XIRP2 ZBTB12 ZBTB46 ZCCHC12 ZCCHC18 ZCCHC24 ZFP3 ZNF575 ZNF608
